# Short thorax

Organism: Homo sapiens
Source: Enrichr library DisGeNET
Set type: genes associated with a disease
Resource: https://www.disgenet.org

Genes (39):
- PTH1R (parathyroid hormone 1 receptor)
- WDR35 (WD repeat domain 35)
- ORC6 (origin recognition complex subunit 6)
- KLHL7 (kelch like family member 7)
- DYNC2LI1 (dynein cytoplasmic 2 light intermediate chain 1)
- ASXL1 (ASXL transcriptional regulator 1)
- DYM (dymeclin)
- IFT172 (intraflagellar transport 172)
- IFT80 (intraflagellar transport 80)
- EVC (EvC ciliary complex subunit 1)
- LFNG (LFNG O-fucosylpeptide 3-beta-N-acetylglucosaminyltransferase)
- DYNC2H1 (dynein cytoplasmic 2 heavy chain 1)
- DYNC2I1 (dynein 2 intermediate chain 1)
- SLC26A2 (solute carrier family 26 member 2)
- DYNC2I2 (dynein 2 intermediate chain 2)
- IFT140 (intraflagellar transport 140)
- RIPPLY2 (ripply transcriptional repressor 2)
- TRPV4 (transient receptor potential cation channel subfamily V member 4)
- TTC21B (tetratricopeptide repeat domain 21B)
- TBX6 (T-box transcription factor 6)
- FGFR3 (fibroblast growth factor receptor 3)
- NEU1 (neuraminidase 1)
- GLI1 (GLI family zinc finger 1)
- EIF2AK3 (eukaryotic translation initiation factor 2 alpha kinase 3)
- COL2A1 (collagen type II alpha 1 chain)
- CCDC8 (coiled-coil domain containing 8 subunit of 3M complex)
- CEP120 (centrosomal protein 120)
- BMPER (BMP binding endothelial regulator)
- TRAPPC2 (trafficking protein particle complex subunit 2)
- EVC2 (EvC ciliary complex subunit 2)
- WDR19 (WD repeat domain 19)
- MESP2 (mesoderm posterior bHLH transcription factor 2)
- DLL3 (delta like canonical Notch ligand 3)
- HES7 (hes family bHLH transcription factor 7)
- CUL7 (cullin 7)
- OBSL1 (obscurin like cytoskeletal adaptor 1)
- ACAN (aggrecan)
- TRIP11 (thyroid hormone receptor interactor 11)
- FLNA (filamin A)
